GO term: regulation of B cell activation
Species: Danio rerio
Database: Gene Ontology annotations
Description: Any process that modulates the frequency, rate or extent of B cell activation.
Identifier: GO:0050864
Synonyms: regulation of B lymphocyte activation; regulation of B-cell activation; regulation of B-lymphocyte activation
Parent terms: is a regulation of lymphocyte activation
Regulates: regulates B cell activation
Child terms with annotated genes: regulation of B cell proliferation (4); regulation of isotype switching (2); regulation of B cell differentiation (1); negative regulation of B cell activation (2); positive regulation of B cell activation (5)
Aspect: biological process
Evidence codes: IBA biological aspect of ancestor

Genes annotated directly (1):
- ppp2r3c (protein phosphatase 2, regulatory subunit B'', gamma): involved in, IBA

Further genes annotated to more specific terms (8):
samsn1b sash3 gpr183b nfam1 tp53bp1 tyrobp kmt5b gpr183a
